Gene list: GEFITINIB
Species: Homo sapiens
Database: Harmonizome dataset DGIdb Drug Targets 2026
Link: https://dgidb.org/results?searchType=drug&searchTerms=GEFITINIB
Set type: drug
Association: protein-drug associations by data aggregation and curation
Measurement: association by data aggregation

Genes (69):
EMP1, USP36, CRKL, NUP62, ARF1, DVL2, UHRF1, PBK, MAP3K1, EGFR, SIRT2, SMO, IGF2, CEACAM5, PHKG2, ERBB3, SIK2, HIPK4, CAMK2D, ERBB4, BRSK1, KRAS, TNK2, CAMK2G, MKNK2,
HCK, PLAU, IRAK1, RELA, MET, CSNK1D, ERBB2, PIM3, FRK, MINK1, CYP3A5, LIMK1, BRAF, MAPK8, SLK, HLA-DRB1, IGF1R, PRKD2, MAP4K5, PRKD3, IRAK4, AKT1, MAP4K4, MAPK9, CHEK2,
BLK, LYN, AXL, PTEN, MAPK10, ROS1, PIM1, FGFR3, ABCB1, LCK, MAPK14, FLT4, ALK, PIK3CA, CYP2C9, YES1, MAPT, GMNN, CYP2D6
